GO term: mRNA 3'-end processing
Species: Arabidopsis thaliana
Database: Gene Ontology annotations
Description: Any process involved in forming the mature 3' end of an mRNA molecule.
Identifier: GO:0031124
Synonyms: mRNA 3' end processing
Parent terms: is a mRNA processing; is a RNA 3'-end processing
Child terms with annotated genes: mRNA 3'-end processing by stem-loop binding and cleavage (2); mRNA alternative polyadenylation (2); co-transcriptional mRNA 3'-end processing, cleavage and polyadenylation pathway (1)
Aspect: biological process
Evidence codes: IBA biological aspect of ancestor; IEA electronic annotation; IMP mutant phenotype

Genes annotated directly (2):
- CPSF30 (cleavage and polyadenylation specificity factor 30): involved in, IMP PMID:24706550
- AT5G65180 (ENTH/VHS family protein): involved in, IBA

Genes annotated directly: involved in, IEA (14):
- AT1G66500 (Pre-mRNA cleavage complex II)
- AT2G36480 (pre-mRNA cleavage complex 2 Pcf11-like protein)
- AT4G25550 (Cleavage/polyadenylation specificity factor, 25kDa subunit)
- AT5G39920 (pre-mRNA cleavage complex II protein)
- AT5G43620 (Pre-mRNA cleavage complex II)
- AT5G60940 (Transducin/WD40 repeat-like superfamily protein)
- CFIM-25 (homolog of CFIM-25)
- CLPS3 (CLP-similar protein 3)
- CLPS5 (CLP1-similar protein 5)
- CSTF64 (cleavage stimulating factor 64)
- CSTF77 (Tetratricopeptide repeat (TPR)-like superfamily protein)
- ESP1 (hydroxyproline-rich glycoprotein family protein)
- FY (Transducin/WD40 repeat-like superfamily protein)
- PCFS4 (PCF11P-similar protein 4)

Further genes annotated to more specific terms (4):
AT1G13190, CPSF73-I, AT5G55670, CPSF100
